Organism: Drosophila melanogaster
Source: Gene Ontology annotations
Aspect: biological process
Evidence codes: IGI genetic interaction

Genes annotated directly (1):
- Ih (I[[h]] channel): involved in, IGI with VGlut PMID:25831426

Further genes annotated to more specific terms (4):
KaiR1D, mir-1000, Rab3GAP1, Sol1

GO term: regulation of glutamate secretion, neurotransmission
Any process that modulates the frequency, rate or extent of glutamate secretion, neurotransmission.
Identifier: GO:1903294
Parent terms: is a regulation of glutamate secretion; is a regulation of neurotransmitter secretion; is a regulation of synaptic transmission, glutamatergic
Regulates: regulates glutamate secretion, neurotransmission
Child terms with annotated genes: negative regulation of glutamate secretion, neurotransmission (1); positive regulation of glutamate secretion, neurotransmission (3)
